Gene set: ptov1
Species: Homo sapiens
Database: Harmonizome dataset GeneRIF Biological Term Annotations
Description: prostate tumor overexpressed 1. This gene encodes a protein that was found to be overexpressed in prostate adenocarcinomas. The encoded protein was found to interact with the lipid raft protein flotillin-1 and shuttle it from the cytoplasm to the nucleus in a cell cycle dependent manner. Alternative splicing of this gene results in multiple transcript variants. [provided by RefSeq, Feb 2015] (NCBI Entrez Gene Database, 53635)
Set type: biological term
Association: gene-biological term associations from literature-supported statements describing functions of genes
Measurement: association by literature curation

Genes (6):
- HES1 (hes family bHLH transcription factor 1)
- HEY1 (hes related family bHLH transcription factor with YRPW motif 1)
- MED25 (mediator complex subunit 25)
- ZYX (zyxin)
- PTOV1 (PTOV1 extended AT-hook containing adaptor protein)
- AMACR (alpha-methylacyl-CoA racemase)
